Organism: Homo sapiens
Source: miEAA, miRWalk GO mature

microRNAs (59):
hsa-miR-148b-3p, hsa-miR-34c-5p, hsa-miR-524-5p, hsa-miR-30c-5p, hsa-miR-10b-5p, hsa-miR-222-3p, hsa-miR-326, hsa-miR-210-3p, hsa-miR-217-5p, hsa-miR-877-5p, hsa-miR-340-5p, hsa-miR-26a-5p, hsa-miR-30a-5p, hsa-miR-144-3p, hsa-miR-129-2-3p, hsa-miR-138-5p, hsa-miR-100-5p, hsa-miR-296-3p, hsa-miR-98-5p, hsa-miR-204-5p, hsa-miR-216a-5p, hsa-miR-23b-3p, hsa-miR-15b-5p, hsa-miR-22-3p, hsa-miR-16-5p,
hsa-miR-30b-5p, hsa-miR-24-3p, hsa-miR-93-3p, hsa-miR-590-3p, hsa-miR-26b-5p, hsa-miR-141-3p, hsa-miR-429, hsa-let-7b-5p, hsa-miR-25-3p, hsa-miR-339-5p, hsa-miR-34b-3p, hsa-miR-335-5p, hsa-miR-200b-3p, hsa-miR-181a-5p, hsa-miR-129-5p, hsa-miR-200c-3p, hsa-miR-200a-3p, hsa-miR-17-5p, hsa-miR-23a-3p, hsa-miR-615-3p, hsa-miR-449a, hsa-miR-199b-5p, hsa-miR-128-3p, hsa-miR-92a-3p, hsa-miR-324-5p,
hsa-miR-484, hsa-miR-151a-5p, hsa-miR-34a-5p, hsa-miR-1226-3p, hsa-miR-21-5p, hsa-miR-103a-3p, hsa-miR-191-5p, hsa-miR-375-3p, hsa-miR-27b-3p

microRNA set: GO0060412 ventricular septum morphogenesis
